Organism: Candida dubliniensis CD36
Source: Gene Ontology annotations
Aspect: biological process
Evidence codes: IEA electronic annotation

Genes annotated directly (1):
- CDC42 (Rho family GTPase): acts upstream of or within, IEA

GO term: regulation of endocytic recycling
Any process that modulates the frequency, rate or extent of endocytic recycling.
Identifier: GO:2001135
Parent terms: is a regulation of intracellular transport; is a regulation of vesicle-mediated transport
Regulates: regulates endocytic recycling
